GO term: L-DOPA binding
Species: Homo sapiens
Database: Gene Ontology annotations
Description: Binding to L-DOPA, the modified amino acid (2S)-2-amino-3-(3,4-dihydroxyphenyl)propanoic acid.
Identifier: GO:0072544
Parent terms: is a amino acid binding; is a carboxylic acid binding; is a modified amino acid binding
Aspect: molecular function
Evidence codes: IBA biological aspect of ancestor; IDA direct assay; IEA electronic annotation

Genes annotated directly (1):
- GPR143 (G protein-coupled receptor 143): enables, IDA PMID:18828673; IEA; IBA
